# PMC8931935-JCB 202104022 DataS2.xlsx-Venn Down-Down correlation-Common To Our Bioset And Atrophy But Not In Others

Organism: Homo sapiens
Source: Enrichr library Rummagene signatures
Set type: gene sets mined from supplementary tables of open-access papers
Resource: https://rummagene.com/

Labelled down (170):
ACLY, ADRB3, APOC1, ARF4, ASB5, ASPA, B3GALT2, B3GNT2, BEX1, BEX2, BLTP3B, CAB39L, CASP12, CAST, CCDC30, CCNI, CD24, CD28, CDH11, CEP41, CERS2, CLPTM1L, CMTM8, COX18, CTC1,
CTSO, CYP7B1, DAG1, DIP2A, DNA2, DNAJA1, DYNLL1, ELOVL6, EMC10, ENPP4, EOGT, ESYT1, EYA1, FDPS, FKBP1A, FKBP1C, FOS, FTH1P19, FTHL17, FZD3, FZD6, G2E3, G6PC3, GABRB1, GAL,
GEM, GOLPH3, GORASP2, HMCN1, HSP90B1, HSP90B2P, HSPA5, HSPH1, IAPP, IQGAP1, ITGA4, JOSD1, KCNE5, KLF3, KLHL23, KLRC4-KLRK1, KLRK1, LAPTM4A, LGALS3BP, LMAN2, LPCAT1, LRP10, MCM6, MCOLN1, MEF2A,
MEIS2, MIF, MORF4L2, MTSS1, MTX1, MUSK, N4BP2L1, NAA60, NAT1, NAT2, NCS1, NIN, NLRC5, NPNT, NR4A2, OBI1, OCIAD2, ODC1, OSCAR, OTUD1, P4HA1, PCNX1, PDCD10, PDE6D, PDGFD,
PHB2, PHLDA1, PHLDA3, PIEZO1, PIGS, PKD2L2, PLCE1, PLCG1, PLOD3, PLP2, PLPP1, POFUT1, POFUT2, POLK, PON3, PRKCSH, PTEN, PTRHD1, RECQL, RPN1, RPS2, RPS6KA6, RREB1, SCAMP3, SCG3,
SFN, SKI, SLC35A4, SLC35B2, SLC35F5, SLC40A1, SLC44A1, SLC4A10, SLC9A1, SNX16, SNX3, SOD3, SSBP2, STAU2, SUPT3H, TBC1D10B, TBX19, TCAF1, TGFB1I1, TGFB3, THBD, TM9SF1, TMEM184B, TMEM185B, TMEM43,
TMEM47, TMEM64, TMIE, TNFSF10, TPPP3, TRIL, TSPAN5, TTLL12, TUBA1A, UBE2V2, UGP2, USP31, USP6NL, VCL, WDR81, WLS, WSB2, ZFP30, ZNF276, ZNF319

Study: PMC8931935
